Organism: Homo sapiens
Source: Enrichr library DepMap WG CRISPR Screens Sanger CellLines 2019
Set type: genes whose CRISPR knockout reduces the fitness of a cancer cell line
Resource: https://depmap.org/

Genes (214):
CFAP47 MRPL1 EPCAM HSBP1 LAGE3 IRAK4 DAP DYDC1 PAF1 VGLL3 TMEM68 USP7 RWDD4 TOMM20 UGT1A5 YPEL5 ARL4A IDH3A FXYD6 EZH2 DEFB129 ADHFE1 C16orf90 SNAP23 CD9
MRPL18 PHGR1 TCEAL7 MBD3L3 RPS6KB1 MRPL54 CDS2 KCTD9 DNAJC19 PPP1R14B ZNF484 DYNLL1 NUP42 ZNF705D SELENOK ACTR1A ABHD17A BTBD7 FAM133A KPNA4 NOA1 AK1 RCN2 EXOSC1 BNIP3
ERVV-2 KRTAP5-7 SLITRK2 ALG13 SOFU1 ELP2 CAB39 ZNF212 IFNA5 PRKRIP1 SUGT1 KRTCAP2 CTAGE9 MRPL10 VTI1B CIMAP3 ARSK ISCA2 CYP3A43 C12orf75 H2BC21 ATP5MC2 FLVCR2 FMC1-LUC7L2 DORIP1
FAIM UFC1 BIVM FBXO42 TELO2 NSFL1C AKTIP LGSN PTMS SLC25A5 MRPS5 BARD1 MRPL45 CAP1 ZNF431 POC1B-GALNT4 FAR2 HMGB1 LLPH RAP1B RNF182 H2BC12 ACIN1 CRTAM LCE1C
YWHAE DNAJB6 ZNF404 FAM133B IER3IP1 LUC7L2 AGL BOLA3 VNN2 LCE2B ANGPTL5 CRIPTO COIL ARHGAP11A VN1R2 CRIP3 COX19 PAIP1 ZNF285 RNASEK SPANXN2 SPINK14 DLD SLC4A7 PARP11
TEX19 SRP72 TIMM23 CD3D PSMC5 HORMAD2 COX20 WDR45 ZRSR2 CA5A GALK2 APIP WBP1 HEPN1 TAS2R10 ZNF705G SLC25A38 NDUFB5 POLR2M SMIM3 NDUFB10 TWF1 CCR4 PALS2 ATP5MJ
PDSS1 ATP5PB MCMDC2 EIF4E2 RGS13 PIGW ZNF782 ATP5F1C SLC25A33 KIF14 DCLK3 MSL1 MAPDA MRPS18C ZNF98 OLA1 GTF2IRD2B HMGN5 TRMT11 NUMA1 RFC1 CMC1 IQCB1 SCAF11 ACTR3
ERLN SAT2 URM1 BORA RNF180 MAP1LC3B MRPS11 UBE2H MCPH1 HNRNPH3 ANKMY2 BAZ1B NME1-NME2 SEC63 KRTAP19-6 KIAA1143 EEF1G ZMAT5 DEFA4 SEC62 SNX6 GOT2 ATF4 SDHD PPP3CB
MRPL23 SMS H2AC7 HYLS1 GTF2H4 NEK5 NARS2 MRPL48 PIGC TACC3 NDUFAF2 CD58 EFNB2 FAM220A

Gene set: BICR 78
